GO term: basement membrane assembly
Species: Mus musculus
Database: Gene Ontology annotations
Description: The aggregation, arrangement and bonding together of a set of components to form a basement membrane, a part of the extracellular region that consists of a thin layer of dense material found in various animal tissues interposed between the cells and the adjacent connective tissue.
Identifier: GO:0070831
Parent terms: is a basement membrane organization; is a extracellular matrix assembly
Aspect: biological process
Evidence codes: IBA biological aspect of ancestor; IDA direct assay; IEA electronic annotation; IMP mutant phenotype; ISO sequence orthology; NAS non-traceable author statement

Genes annotated directly (5):
- Ramp2 (receptor (calcitonin) activity modifying protein 2): involved in, IMP PMID:18097473
- Col8a2 (collagen, type VIII, alpha 2): involved in, NAS PMID:29853175
- Col8a1 (collagen, type VIII, alpha 1): involved in, NAS PMID:29853175
- Plod3 (procollagen-lysine, 2-oxoglutarate 5-dioxygenase 3): acts upstream of or within, IMP PMID:16467571
- Pxdn (peroxidasin): acts upstream of, ISO | involved in, IDA PMID:22842973; IMP PMID:25708780; IMP PMID:32571911; IBA; 2 more

Genes annotated directly: involved in, IBA (5):
Lamb1 Lamb2 Lamb3 Megf9 Ntn4

Complexes and other annotated entities (3):
- Collagen type VIII trimer variant I: involved in, NAS PMID:29853175
- Collagen type VIII trimer variant 2: involved in, NAS PMID:29853175
- Collagen type VIII trimer variant 3: involved in, NAS PMID:29853175
